GO term: negative regulation of oocyte development
Species: Mus musculus
Database: Gene Ontology annotations
Description: Any process that decreases the rate or extent of the process whose specific outcome is the progression of an oocyte over time, from initial commitment of the cell to its specific fate, to the fully functional differentiated cell.
Identifier: GO:0060283
Parent terms: is a negative regulation of cell development; is a regulation of oocyte development; is a negative regulation of reproductive process
Regulates: negatively regulates oocyte development
Aspect: biological process
Evidence codes: IEA electronic annotation; ISO sequence orthology

Genes annotated directly (1):
- Igf1 (insulin-like growth factor 1): involved in, IEA; ISO
